# Epithelial cell, Epidermis, Prostate Cancer

Organism: Homo sapiens
Source: CellMarker 2.0
Tissue: Epidermis
Condition: Prostate Cancer

Marker genes (3):
- NKX3-1 (NK3 homeobox 1): reported as NKX3.1; experiment (PMID 34911933)
- TMPRSS2 (transmembrane serine protease 2): experiment (PMID 34911933)
- AR (androgen receptor): experiment (PMID 34911933)

Cell Ontology: CL:0000066
Papers: Epigenetic loss of heterogeneity from low to high grade localized prostate tumours. Nature communications 2021 (PMID 34911933)
